# regulation of protein localization to nucleus

Organism: Xenopus laevis
Source: Gene Ontology annotations
Aspect: biological process
Evidence codes: IEA electronic annotation

Any process that modulates the frequency, rate or extent of protein localization to nucleus.

Genes annotated directly (1):
- atp13a2.L (ATPase cation transporting 13A2 L homeolog): acts upstream of or within, IEA

Further genes annotated to more specific terms (6):
- mdfic.S (MyoD family inhibitor domain containing S homeolog)
- pik3r1.S (phosphoinositide-3-kinase regulatory subunit 1 S homeolog)
- tmem98.L (transmembrane protein 98 L homeolog)
- tpr.S (translocated promoter region, nuclear basket protein S homeolog)
- zic1.S (Zic family zinc finger 1 S homeolog)
- zpr1.L (ZPR1 zinc finger L homeolog)

Identifier: GO:1900180
Synonyms: regulation of protein localisation to nucleus; regulation of protein localization in cell nucleus; regulation of protein localization in nucleus
Parent terms: is a regulation of protein localization
Regulates: regulates protein localization to nucleus
Child terms with annotated genes: regulation of protein import into nucleus (5); negative regulation of protein localization to nucleus (2); positive regulation of protein localization to nucleus (4)
